Gene set: PMC9528698-NIHMS1835045-supplement-Supp Table 12 3.xlsx-TTN control-Gene TTN
Species: Homo sapiens
Database: Enrichr library Rummagene kinases
Study: PMC9528698
Set type: gene sets mined from supplementary tables of open-access papers
Resource: https://rummagene.com/

Genes (176):
APBA2, CREB5, MTM1, ANTXR2, TPM3, ZBTB16, USP53, SLC7A8, HMGN1, SMAD1, COTL1, ZNF827, LIN7A, DLG1, ZNF106, PTPN1, JAK2, PKD2, TDRD9, ASIP, MKNK1, KLHL3, ATP6V1F, GRK3, MBOAT2,
SCGB3A2, ZMAT1, ZNF358, STAT4, PAK1, CALD1, SLC28A2, CHMP4B, NPPB, GSTO1, MTMR14, APPL2, AKTIP, ALDOB, SLC16A9, RNF146, NEURL1B, ZDHHC14, SMOC2, EPB41L4B, SPRED2, TBCE, RRAS2, XPO1, ARHGAP26,
INSR, TANC2, ATG4A, B3GALT5, CPED1, DHRS3, RPS6KA2, MSH4, ATAD2, TMTC1, SPINK1, GAS2L1, IER5, SLITRK4, AMPH, TECTA, ATOSA, PROS1, SVIL, FKBP5, FLNB, TTC39C, ACTA1, CFAP221, PDZD2,
PDCD4, ATP2C1, RHOBTB1, PPM1E, HYAL4, P3H2, LPIN1, RPGR, SAMD12, PLCE1, SETD6, UGGT2, PARP8, BEGAIN, BCL2, VCL, NAAA, SH3BGR, GPR137C, EEF1A1, MFAP3, PDE7A, MRPL33, HPCAL4, KATNIP,
NNMT, LMO7, PDE8B, OSBPL6, EEF1A1P5, ZNF518A, ZNF189, VWA5B1, FSIP1, CCDC6, NOVA1, CPEB4, TTLL7, PIP4K2A, C5AR1, PDCD1LG2, DYNC1I1, FOXO3, ARFGEF3, ACSS3, SLC1A3, KLHL36, SHQ1, BLMH, PDE3B,
MAP2, FNDC3B, RECK, PHF21B, HSPH1, UBR4, PDLIM1, SLC6A6, DPYSL2, TRPC1, YBX3, YWHAG, CHMP4BP1, DOCK5, SHC4, PPM1B, ADGRL3, DCBLD2, SLC43A2, LMOD1, PTPN14, NCKIPSD, HEG1, SRCIN1, MBNL1,
PAFAH2, KCNAB2, RND3, RASAL2, LRRC1, POPDC2, BAIAP2, RYBP, XPR1, SDSL, ILDR2, ARRDC3, SPOCK1, URB1, IL31RA, SORT1, IGF1R, PARVA, RANBP17, SPATA6L, LONRF1, SOS2, INPP4B, UNC80, CBFB,
GREB1L
